Organism: Homo sapiens
Source: GeneSigDB
Tissue: Stem Cell
Study organism: Human
Platform: RT-PCR
Source paper: PMID 19802007, Table11

Genes (15):
- IL3RA (interleukin 3 receptor subunit alpha)
- IRF4 (interferon regulatory factor 4)
- IFIT3 (interferon induced protein with tetratricopeptide repeats 3)
- SP110 (SP110 nuclear body protein)
- IRF1 (interferon regulatory factor 1)
- IFI16 (interferon gamma inducible protein 16)
- IFIH1 (interferon induced with helicase C domain 1)
- IFIT1 (interferon induced protein with tetratricopeptide repeats 1)
- CXCL10 (C-X-C motif chemokine ligand 10)
- OAS1 (2'-5'-oligoadenylate synthetase 1)
- F3 (coagulation factor III, tissue factor)
- IFIT2 (interferon induced protein with tetratricopeptide repeats 2)
- AC073072.5
- MX1 (MX dynamin like GTPase 1)
- IRF7 (interferon regulatory factor 7)

Signature: StemCell_Novakova10_22genes
Table 1. List of ISGs with transcripts upregulated by 10??m BrdU+DMA Abbreviations: BrdU  5-bromo-2?-deoxyuridine; DMA  distamycin A; Fold ind.  fold induction of the transcript  relative to control; ISG  interferon-stimulated gene.
